positive regulation of adenosine receptor signaling pathway
Mus musculus, Gene Ontology annotations

Any process that activates or increases the frequency, rate or extent of the adenosine receptor signaling pathway. The adenosine receptor pathway is the series of molecular signals generated as a consequence of an adenosine receptor binding to one of its physiological ligands.

Identifier: GO:0060168
Synonyms: positive regulation of adenosine receptor signalling pathway
Parent terms: is a positive regulation of G protein-coupled receptor signaling pathway; is a regulation of adenosine receptor signaling pathway
Regulates: positively regulates G protein-coupled adenosine receptor signaling pathway
Aspect: biological process
Evidence codes: IBA biological aspect of ancestor; IEA electronic annotation; IMP mutant phenotype; ISO sequence orthology; ISS sequence or structural similarity

Genes annotated directly (4):
- Necab2 (N-terminal EF-hand calcium binding protein 2): involved in, IEA; ISO
- Acp3 (acid phosphatase 3): involved in, ISS; IBA; IEA; ISO
- Adam17 (a disintegrin and metallopeptidase domain 17): involved in, ISO
- Cntn2 (contactin 2): acts upstream of or within, IMP (positively regulates G protein-coupled adenosine receptor signaling pathway) PMID:11178983
